Organism: Homo sapiens
Source: miEAA, miRPathDB Reactome mature

microRNAs (5):
hsa-miR-615-3p, hsa-miR-1269b, hsa-miR-675-5p, hsa-miR-4515, hsa-miR-1269a

microRNA set: Fatty acyl-CoA biosynthesis
